Set: arachidonic acid
Species: Homo sapiens
Database: Harmonizome dataset Guide to Pharmacology Chemical Ligands of Receptors
Description: A long-chain fatty acid that is a C20, polyunsaturated fatty acid having four (Z)-double bonds at positions 5, 8, 11 and 14. (Chemical Entities of Biological Interest Ontology, CHEBI_15843)
Link: http://www.guidetopharmacology.org/GRAC/LigandDisplayForward?ligandId=2391
Set type: ligand (chemical)
Association: receptor-ligand (chemical) associations by expert curation
Measurement: association by literature curation

Genes (11):
- CLCN2 (chloride voltage-gated channel 2)
- KCND2 (potassium voltage-gated channel subfamily D member 2)
- KCNJ4 (potassium inwardly rectifying channel subfamily J member 4)
- KCNJ5 (potassium inwardly rectifying channel subfamily J member 5)
- KCNK10 (potassium two pore domain channel subfamily K member 10)
- KCNK18 (potassium two pore domain channel subfamily K member 18)
- KCNK2 (potassium two pore domain channel subfamily K member 2)
- KCNK4 (potassium two pore domain channel subfamily K member 4)
- PRKCZ (protein kinase C zeta)
- TRPC6 (transient receptor potential cation channel subfamily C member 6)
- TRPM2 (transient receptor potential cation channel subfamily M member 2)
